# Alveolar cell Type 1, Lung

Organism: Mus musculus
Source: CellMarker 2.0
Tissue: Lung
Condition: normal

Marker genes (1):
- Sftpc (surfactant associated protein C): reported as SPC; experiment (PMID 35417699)

Cell Ontology: CL:0002062
Papers: Progenitor potential of lung epithelial organoid cells in a transplantation model. Cell reports 2022 (PMID 35417699)
